# Aplasia/Hypoplasia involving the nose

Organism: Homo sapiens
Source: DisGeNET, all sources
Class: Finding

Score 0.1 to 0.3 (8):
GHR, LMNA, OTX2, PAX3, PRRX1, WNT3, ZMPSTE24, RSPO2

UMLS: C4024159
